Structure: TR.p
Species: Caenorhabditis elegans
Database: WormBase anatomy annotations
Description: cell, which is the posterior descendent of TR.
Identifier: WBbt:0006997
Parent terms: is a post-embryonic cell

Genes expressed here (8):
- ceh-20 (Homeobox protein ceh-20): WBPaper00027741
- dpy-22 (Mediator of RNA polymerase II transcription subunit 12): WBPaper00025050
- let-19 (Mediator of RNA polymerase II transcription subunit 13): WBPaper00025050
- lin-17 (Frizzled-4): WBPaper00027345
- mom-2 (Protein mom-2): WBPaper00045644
- psa-3 (Transcriptional coregulator psa-3): WBPaper00027741
- tcl-2 (T-cell defective protein 2): WBPaper00005832
- tlp-1 (Zinc finger protein tlp-1): WBPaper00005188
